Il21
Mus musculus, miEAA, miRTarBase mature

microRNAs (8):
- mmu-miR-204-5p
- mmu-miR-211-5p
- mmu-miR-188-5p
- mmu-miR-3103-3p
- mmu-miR-297b-5p
- mmu-miR-692
- mmu-miR-297a-5p
- mmu-miR-297c-5p
